Organism: Homo sapiens
Source: Gene Ontology annotations
Aspect: biological process
Evidence codes: IDA direct assay; IEA electronic annotation; ISS sequence or structural similarity

Genes annotated directly (2):
- WEE2 (WEE2 oocyte meiosis inhibiting kinase): involved in, ISS; IEA
- NPPC (natriuretic peptide C): acts upstream of or within, IDA PMID:20947764

GO term: negative regulation of oocyte maturation
Any process that stops, prevents or reduces the frequency, rate or extent of oocyte maturation.
Identifier: GO:1900194
Synonyms: down regulation of oocyte maturation; down-regulation of oocyte maturation; downregulation of oocyte maturation
Parent terms: is a regulation of oocyte maturation; is a negative regulation of cell maturation; is a negative regulation of reproductive process
Regulates: negatively regulates oocyte maturation
